Organism: Mus musculus
Source: miEAA, GO Annotations indirect mature

microRNAs (92):
mmu-let-7b-5p mmu-miR-101a-3p mmu-miR-101b-3p mmu-miR-1187 mmu-miR-124-3p mmu-miR-1306-5p mmu-miR-136-5p mmu-miR-143-5p mmu-miR-144-3p mmu-miR-149-5p mmu-miR-15a-5p mmu-miR-17-5p mmu-miR-181a-5p mmu-miR-181b-5p mmu-miR-190a-5p mmu-miR-1958 mmu-miR-199a-3p mmu-miR-199b-3p mmu-miR-19b-3p mmu-miR-1b-5p mmu-miR-210-3p mmu-miR-218-5p mmu-miR-223-3p mmu-miR-24-3p mmu-miR-26a-5p
mmu-miR-297a-5p mmu-miR-297b-3p mmu-miR-297b-5p mmu-miR-297c-5p mmu-miR-301b-3p mmu-miR-3065-5p mmu-miR-3073a-3p mmu-miR-30e-5p mmu-miR-31-5p mmu-miR-3100-3p mmu-miR-324-3p mmu-miR-329-3p mmu-miR-335-3p mmu-miR-340-5p mmu-miR-342-3p mmu-miR-344d-3p mmu-miR-344e-3p mmu-miR-34a-5p mmu-miR-34b-5p mmu-miR-34c-5p mmu-miR-362-3p mmu-miR-369-3p mmu-miR-374b-5p mmu-miR-377-3p mmu-miR-410-3p
mmu-miR-425-5p mmu-miR-448-3p mmu-miR-451a mmu-miR-466a-3p mmu-miR-466a-5p mmu-miR-466b-3p mmu-miR-466c-3p mmu-miR-466d-3p mmu-miR-466d-5p mmu-miR-466e-3p mmu-miR-466e-5p mmu-miR-466f mmu-miR-466f-3p mmu-miR-466h-3p mmu-miR-466h-5p mmu-miR-466i-3p mmu-miR-466i-5p mmu-miR-466j mmu-miR-466k mmu-miR-466l-5p mmu-miR-466m-3p mmu-miR-466m-5p mmu-miR-466n-5p mmu-miR-466o-3p mmu-miR-466p-3p
mmu-miR-466p-5p mmu-miR-467g mmu-miR-471-3p mmu-miR-488-3p mmu-miR-5101 mmu-miR-5119 mmu-miR-542-3p mmu-miR-669i mmu-miR-669j mmu-miR-669m-5p mmu-miR-675-3p mmu-miR-743a-3p mmu-miR-743b-3p mmu-miR-743b-5p mmu-miR-758-3p mmu-miR-7b-5p mmu-miR-9-5p

microRNA set: neuron projection terminus (GO:0044306)
